Thermoplasma volcanium GSS1: curated Gene Ontology annotations
Source: UniProt-GOA
Evidence codes: EXP inferred from experiment; IDA direct assay; IPI physical interaction; ISS sequence or structural similarity

archaeal-type flagellum (cellular component, GO:0097589)
- TV0607 (Flagellin B1): located in, EXP PMID:8550530

proteasome core complex, alpha-subunit complex (cellular component, GO:0019773)
- psmA (Proteasome subunit alpha): part of, ISS

proteolysis (biological process, GO:0006508)
- tri (Tricorn protease): involved in, ISS

D-glycero-beta-D-manno-heptose 1,7-bisphosphate 7-phosphatase activity (molecular function, GO:0034200)
- gmhB (Probable D-glycero-D-manno-heptose-1,7-bisphosphate 7-phosphatase): enables, ISS

ITPase activity (molecular function, GO:0103023)
- coaD (Bifunctional phosphopantetheine adenylyltransferase/NTP phosphatase): enables, ISS

L-malate dehydrogenase (NAD+) activity (molecular function, GO:0030060)
- mdh (Malate dehydrogenase): enables, ISS

S-adenosylhomocysteine deaminase activity (molecular function, GO:0050270)
- TVG0503027 (Amidohydrolase-related domain-containing protein): enables, IDA PMID:23968233

alpha,alpha-trehalase activity (molecular function, GO:0004555)
- TV1338 (Trehalase): enables, EXP PMID:25979886

class I DNA-(apurinic or apyrimidinic site) endonuclease activity (molecular function, GO:0140078)
- ogg (8-oxoguanine DNA glycosylase/AP lyase): enables, EXP PMID:27799846

glucose-6-phosphate isomerase activity (molecular function, GO:0004347)
- TV1464 (Bifunctional phosphoglucose/phosphomannose isomerase): enables, ISS

identical protein binding (molecular function, GO:0042802)
- TVG1179749 (HTH asnC-type domain-containing protein): enables, IPI with UniProtKB:Q979L0 PMID:17937921
- TVG0307586 (Transcription regulator AsnC/Lrp ligand binding domain-containing protein): enables, IPI with UniProtKB:Q97C07 PMID:17937921

magnesium ion binding (molecular function, GO:0000287)
- gmhB: enables, ISS

mannose-6-phosphate isomerase activity (molecular function, GO:0004476)
- TV1464: enables, ISS

ribonucleoside triphosphate phosphatase activity (molecular function, GO:0017111)
- coaD: enables, ISS

serine-type peptidase activity (molecular function, GO:0008236)
- tri: enables, ISS

zinc ion binding (molecular function, GO:0008270)
- gmhB: enables, ISS
